EZH2 (enhancer of zeste 2 polycomb repressive complex 2 subunit)
Homo sapiens, TransmiR v3, ChIP-seq

Level 1: binding at a predicted promoter (423):
hsa-mir-20b, hsa-mir-3655, hsa-mir-3128, hsa-mir-1305, hsa-mir-451b, hsa-mir-873, hsa-let-7b, hsa-mir-885, hsa-mir-659, hsa-mir-1264, hsa-mir-564, hsa-mir-548v, hsa-mir-1469, hsa-mir-503, hsa-mir-5579, hsa-mir-8485, hsa-mir-4474, hsa-mir-4999, hsa-mir-617, hsa-mir-1282, hsa-mir-219b, hsa-mir-4761, hsa-mir-4489, hsa-mir-4688, hsa-mir-1231,
hsa-mir-4442, hsa-mir-425, hsa-mir-106a, hsa-mir-6514, hsa-mir-6511a-2, hsa-mir-185, hsa-mir-4492, hsa-mir-618, hsa-mir-3913-2, hsa-mir-548aa-1, hsa-mir-4750, hsa-mir-1910, hsa-mir-634, hsa-mir-4754, hsa-mir-5693, hsa-mir-92a-2, hsa-mir-3619, hsa-mir-887, hsa-mir-4726, hsa-mir-4519, hsa-mir-4477a, hsa-mir-3143, hsa-mir-191, hsa-mir-20a, hsa-mir-130a,
hsa-mir-4660, hsa-mir-3185, hsa-mir-3648-1, hsa-mir-12128, hsa-mir-941-1, hsa-mir-604, hsa-mir-9986, hsa-mir-5087, hsa-mir-9-2, hsa-mir-4488, hsa-mir-4709, hsa-mir-6808, hsa-mir-193b, hsa-mir-4768, hsa-mir-664b, hsa-mir-128-2, hsa-mir-4423, hsa-mir-6764, hsa-mir-4666a, hsa-mir-3133, hsa-mir-10527, hsa-mir-21, hsa-mir-4689, hsa-mir-4793, hsa-mir-6770-2,
hsa-mir-4500, hsa-mir-3155a, hsa-mir-5189, hsa-mir-4774, hsa-mir-3130-1, hsa-mir-5707, hsa-mir-922, hsa-mir-6835, hsa-mir-6881, hsa-mir-9898, hsa-mir-3666, hsa-mir-3649, hsa-mir-938, hsa-mir-12127, hsa-mir-548f-2, hsa-mir-1255a, hsa-mir-670, hsa-let-7a-3, hsa-mir-6788, hsa-mir-5685, hsa-mir-151a, hsa-mir-941-5, hsa-mir-582, hsa-mir-4308, hsa-mir-219a-1,
hsa-mir-548al, hsa-mir-10394, hsa-mir-3908, hsa-mir-920, hsa-mir-129-2, hsa-mir-4301, hsa-mir-6837, hsa-mir-6753, hsa-mir-3665, hsa-mir-4501, hsa-mir-3913-1, hsa-mir-448, hsa-mir-6721, hsa-mir-12136, hsa-mir-6720, hsa-mir-1-1, hsa-mir-484, hsa-mir-320e, hsa-mir-3074, hsa-mir-3650, hsa-mir-1199, hsa-mir-383, hsa-mir-6834, hsa-mir-4722, hsa-mir-3943,
hsa-mir-455, hsa-mir-12135, hsa-mir-3180-3, hsa-mir-4710, hsa-mir-6886, hsa-mir-363, hsa-mir-4502, hsa-mir-6080, hsa-mir-622, hsa-mir-4785, hsa-mir-3127, hsa-mir-6079, hsa-mir-645, hsa-mir-6765, hsa-mir-603, hsa-mir-8057, hsa-mir-335, hsa-mir-12116, hsa-mir-548av, hsa-mir-6884, hsa-mir-3125, hsa-mir-3124, hsa-mir-3613, hsa-mir-203b, hsa-mir-6873,
hsa-mir-8077, hsa-mir-19b-1, hsa-mir-612, hsa-mir-3927, hsa-mir-1233-1, hsa-mir-10392, hsa-mir-6724-1, hsa-mir-7853, hsa-mir-92b, hsa-mir-12121, hsa-mir-6757, hsa-mir-3175, hsa-mir-6828, hsa-mir-4690, hsa-mir-1302-10, hsa-mir-3132, hsa-mir-595, hsa-mir-6813, hsa-mir-6716, hsa-mir-3926-2, hsa-mir-10397, hsa-mir-365a, hsa-mir-378i, hsa-mir-3085, hsa-mir-10395,
hsa-mir-4729, hsa-mir-6842, hsa-mir-6737, hsa-mir-6747, hsa-mir-490, hsa-mir-6816, hsa-mir-4638, hsa-mir-6858, hsa-mir-4274, hsa-mir-935, hsa-mir-1303, hsa-mir-3202-2, hsa-mir-3179-3, hsa-mir-8085, hsa-mir-11181, hsa-mir-10399, hsa-mir-6727, hsa-mir-4734, hsa-mir-4742, hsa-mir-8065, hsa-mir-4464, hsa-mir-6073, hsa-mir-3921, hsa-mir-3180-1, hsa-mir-7973-2,
hsa-mir-6529, hsa-mir-5698, hsa-mir-921, hsa-mir-16-1, hsa-mir-3198-2, hsa-mir-3978, hsa-mir-8089, hsa-mir-1244-2, hsa-mir-4760, hsa-mir-3605, hsa-mir-613, hsa-mir-548f-3, hsa-mir-3180-2, hsa-mir-4508, hsa-mir-4498, hsa-mir-3136, hsa-mir-6867, hsa-mir-3126, hsa-mir-4692, hsa-mir-3140, hsa-mir-4753, hsa-mir-548o, hsa-mir-3187, hsa-mir-4784, hsa-mir-3682,
hsa-mir-4520-2, hsa-mir-9-3, hsa-mir-1243, hsa-mir-7156, hsa-mir-424, hsa-mir-4751, hsa-mir-4525, hsa-mir-4633, hsa-mir-4771-2, hsa-mir-555, hsa-mir-183, hsa-mir-3648-2, hsa-mir-7157, hsa-mir-8066, hsa-mir-642b, hsa-mir-12125, hsa-mir-103a-1, hsa-mir-661, hsa-mir-577, hsa-mir-10401, hsa-mir-3941, hsa-mir-345, hsa-mir-4656, hsa-mir-1276, hsa-mir-338,
hsa-mir-548e, hsa-mir-3190, hsa-mir-6724-3, hsa-mir-12131, hsa-mir-4473, hsa-mir-4740, hsa-mir-4802, hsa-mir-4297, hsa-mir-7847, hsa-mir-5704, hsa-mir-876, hsa-mir-3196, hsa-mir-135b, hsa-mir-19a, hsa-mir-615, hsa-mir-6882, hsa-mir-195, hsa-mir-2682, hsa-mir-4285, hsa-mir-4477b, hsa-mir-10400, hsa-mir-4534, hsa-mir-551b, hsa-mir-5191, hsa-mir-4799,
hsa-mir-4795, hsa-mir-6505, hsa-mir-138-1, hsa-mir-4258, hsa-mir-580, hsa-mir-7161, hsa-mir-6807, hsa-mir-483, hsa-mir-6850, hsa-mir-7-3, hsa-mir-6126, hsa-mir-3177, hsa-mir-4736, hsa-mir-4505, hsa-mir-1281, hsa-mir-642a, hsa-mir-6124, hsa-mir-3688-2, hsa-mir-3679, hsa-mir-12119, hsa-mir-1843, hsa-mir-4636, hsa-mir-941-3, hsa-mir-606, hsa-mir-15a,
hsa-mir-6814, hsa-mir-4428, hsa-mir-4764, hsa-mir-96, hsa-mir-4763, hsa-mir-1184-3, hsa-mir-4801, hsa-mir-611, hsa-mir-1184-1, hsa-mir-6131, hsa-mir-3065, hsa-mir-6820, hsa-mir-1302-2, hsa-mir-18b, hsa-mir-1293, hsa-mir-10396a, hsa-mir-1298, hsa-mir-196b, hsa-mir-1908, hsa-mir-708, hsa-mir-1180, hsa-mir-548h-3, hsa-mir-10398, hsa-mir-4798, hsa-mir-9851,
hsa-mir-6730, hsa-mir-3664, hsa-mir-3188, hsa-mir-4530, hsa-mir-1208, hsa-mir-941-2, hsa-mir-1301, hsa-mir-17, hsa-mir-5188, hsa-mir-9-1, hsa-mir-657, hsa-mir-8078, hsa-mir-6810, hsa-mir-194-2, hsa-mir-153-2, hsa-mir-3659, hsa-mir-6768, hsa-mir-639, hsa-mir-5186, hsa-mir-4783, hsa-mir-6875, hsa-mir-9983, hsa-mir-3912, hsa-mir-6859-2, hsa-mir-1184-2,
hsa-mir-204, hsa-mir-6852, hsa-mir-4794, hsa-mir-8063, hsa-mir-4444-2, hsa-mir-3936, hsa-mir-197, hsa-mir-6872, hsa-mir-1244-3, hsa-mir-4278, hsa-mir-124-1, hsa-mir-5688, hsa-mir-92a-1, hsa-mir-626, hsa-mir-34a, hsa-mir-764, hsa-mir-8082, hsa-mir-5002, hsa-mir-9718, hsa-mir-193a, hsa-mir-192, hsa-mir-4743, hsa-mir-4697, hsa-mir-3200, hsa-mir-6760,
hsa-mir-6736, hsa-mir-3919, hsa-mir-107, hsa-mir-6506, hsa-mir-941-4, hsa-mir-3918, hsa-mir-3202-1, hsa-mir-6516, hsa-mir-146b, hsa-mir-4304, hsa-mir-3184, hsa-mir-658, hsa-mir-4704, hsa-mir-19b-2, hsa-mir-1911, hsa-mir-504, hsa-mir-140, hsa-mir-6829, hsa-mir-497, hsa-mir-1913, hsa-mir-6763, hsa-mir-548s, hsa-mir-5708, hsa-mir-605, hsa-mir-6083,
hsa-mir-4486, hsa-mir-1302-3, hsa-mir-1284, hsa-mir-4522, hsa-mir-760, hsa-mir-6068, hsa-mir-5690, hsa-mir-4757, hsa-mir-640, hsa-mir-652, hsa-mir-10a, hsa-mir-1234, hsa-mir-320d-1, hsa-mir-5706, hsa-mir-5004, hsa-mir-18a, hsa-mir-9903, hsa-mir-133a-2, hsa-mir-1912, hsa-mir-4705, hsa-mir-2681, hsa-mir-4687, hsa-mir-422a

Level 2: binding at a promoter supported by high-throughput data (414):
hsa-mir-4281, hsa-mir-648, hsa-mir-597, hsa-mir-3182, hsa-mir-647, hsa-mir-3942, hsa-mir-769, hsa-mir-6827, hsa-mir-569, hsa-mir-149, hsa-mir-4664, hsa-mir-6804, hsa-mir-6888, hsa-mir-129-1, hsa-mir-1914, hsa-mir-6805, hsa-mir-95, hsa-mir-6812, hsa-mir-30b, hsa-mir-33a, hsa-mir-7110, hsa-mir-148b, hsa-mir-6515, hsa-mir-6766, hsa-mir-5695,
hsa-mir-4721, hsa-mir-548w, hsa-mir-2277, hsa-mir-548a-3, hsa-mir-6743, hsa-mir-566, hsa-mir-3192, hsa-mir-548o-2, hsa-mir-4786, hsa-mir-3610, hsa-mir-6511a-1, hsa-mir-10b, hsa-mir-1273h, hsa-mir-556, hsa-mir-6885, hsa-mir-3157, hsa-mir-3121, hsa-mir-6796, hsa-mir-4485, hsa-mir-196a-1, hsa-mir-24-1, hsa-mir-4655, hsa-mir-6825, hsa-mir-1307, hsa-mir-4323,
hsa-mir-3615, hsa-mir-4426, hsa-mir-4720, hsa-mir-6877, hsa-mir-4779, hsa-mir-4684, hsa-mir-581, hsa-mir-449c, hsa-mir-1277, hsa-mir-30d, hsa-mir-6839, hsa-mir-5000, hsa-mir-26b, hsa-mir-6756, hsa-mir-4427, hsa-mir-561, hsa-mir-1200, hsa-mir-6793, hsa-mir-5089, hsa-mir-186, hsa-mir-139, hsa-mir-4765, hsa-mir-4748, hsa-mir-2909, hsa-mir-1248,
hsa-mir-6832, hsa-mir-7109, hsa-mir-196a-2, hsa-mir-6770-3, hsa-mir-4526, hsa-mir-3621, hsa-mir-8073, hsa-mir-6833, hsa-mir-4446, hsa-mir-301a, hsa-mir-1255b-2, hsa-mir-5001, hsa-mir-1304, hsa-mir-1343, hsa-mir-624, hsa-mir-4321, hsa-mir-499a, hsa-mir-1253, hsa-mir-1244-4, hsa-mir-559, hsa-mir-762, hsa-mir-4755, hsa-mir-4517, hsa-mir-5190, hsa-mir-3153,
hsa-mir-7106, hsa-mir-31, hsa-mir-8058, hsa-mir-3938, hsa-mir-6798, hsa-mir-5584, hsa-mir-7855, hsa-mir-1302-11, hsa-mir-1272, hsa-mir-4657, hsa-mir-375, hsa-mir-761, hsa-mir-6733, hsa-mir-544b, hsa-mir-218-2, hsa-mir-3115, hsa-mir-5588, hsa-let-7a-1, hsa-mir-3156-2, hsa-mir-548aq, hsa-mir-1292, hsa-mir-1291, hsa-mir-5572, hsa-mir-1302-5, hsa-mir-449a,
hsa-mir-3181, hsa-mir-378e, hsa-mir-578, hsa-mir-203a, hsa-mir-1278, hsa-mir-1539, hsa-mir-4540, hsa-mir-3131, hsa-mir-4452, hsa-mir-2116, hsa-mir-6786, hsa-mir-6086, hsa-mir-1247, hsa-mir-4635, hsa-mir-3614, hsa-mir-5092, hsa-mir-4515, hsa-mir-7-2, hsa-mir-4728, hsa-mir-181c, hsa-mir-551a, hsa-mir-6770-1, hsa-mir-765, hsa-mir-4696, hsa-mir-1250,
hsa-mir-6849, hsa-mir-1537, hsa-mir-6731, hsa-mir-592, hsa-mir-4295, hsa-mir-548f-1, hsa-mir-877, hsa-mir-3122, hsa-mir-6745, hsa-mir-4640, hsa-mir-30c-1, hsa-mir-101-2, hsa-mir-27b, hsa-mir-199a-2, hsa-mir-124-3, hsa-mir-5582, hsa-mir-6785, hsa-mir-4461, hsa-mir-4257, hsa-mir-2467, hsa-mir-3194, hsa-mir-1271, hsa-mir-632, hsa-mir-550a-1, hsa-mir-6859-3,
hsa-mir-3167, hsa-mir-6081, hsa-mir-1915, hsa-mir-5691, hsa-mir-3920, hsa-mir-486-1, hsa-mir-4254, hsa-mir-7152, hsa-mir-3911, hsa-mir-4758, hsa-mir-663b, hsa-mir-7704, hsa-mir-1268b, hsa-mir-6755, hsa-mir-4251, hsa-mir-7978, hsa-mir-4448, hsa-mir-3193, hsa-mir-548b, hsa-mir-598, hsa-mir-23c, hsa-mir-6841, hsa-mir-4762, hsa-mir-6802, hsa-mir-1224,
hsa-mir-4520-1, hsa-mir-942, hsa-mir-5697, hsa-mir-6874, hsa-mir-550a-3, hsa-mir-6752, hsa-mir-6125, hsa-mir-3160-1, hsa-mir-219a-2, hsa-mir-4698, hsa-mir-212, hsa-mir-7843, hsa-mir-4320, hsa-mir-3197, hsa-mir-3656, hsa-mir-132, hsa-mir-5687, hsa-mir-593, hsa-mir-6866, hsa-mir-4787, hsa-mir-3151, hsa-mir-3935, hsa-mir-6819, hsa-mir-4511, hsa-mir-3916,
hsa-mir-488, hsa-mir-4476, hsa-mir-7844, hsa-mir-6811, hsa-mir-638, hsa-mir-602, hsa-mir-4707, hsa-mir-214, hsa-mir-3612, hsa-mir-1258, hsa-mir-6762, hsa-mir-6773, hsa-mir-5008, hsa-mir-6844, hsa-mir-3183, hsa-mir-4436b-1, hsa-mir-320a, hsa-mir-599, hsa-mir-4441, hsa-mir-4470, hsa-mir-553, hsa-mir-6831, hsa-mir-567, hsa-mir-1179, hsa-mir-1262,
hsa-mir-1273g, hsa-mir-489, hsa-mir-23b, hsa-mir-3189, hsa-mir-3607, hsa-mir-3662, hsa-mir-7705, hsa-mir-6895, hsa-mir-1289-1, hsa-mir-1267, hsa-mir-7-1, hsa-mir-181d, hsa-mir-6787, hsa-mir-7856, hsa-mir-6840, hsa-mir-627, hsa-mir-1322, hsa-mir-423, hsa-mir-6856, hsa-mir-6891, hsa-mir-3658, hsa-mir-218-1, hsa-mir-3146, hsa-mir-548aw, hsa-mir-1285-1,
hsa-mir-5009, hsa-mir-7111, hsa-mir-6857, hsa-mir-320b-2, hsa-mir-4681, hsa-mir-147b, hsa-mir-6868, hsa-mir-1287, hsa-mir-6859-1, hsa-mir-6799, hsa-mir-630, hsa-mir-548ax, hsa-mir-152, hsa-mir-616, hsa-let-7i, hsa-mir-339, hsa-mir-8086, hsa-mir-32, hsa-mir-4439, hsa-mir-1288, hsa-mir-3692, hsa-mir-3616, hsa-mir-575, hsa-mir-3651, hsa-mir-5682,
hsa-mir-937, hsa-mir-4317, hsa-mir-4634, hsa-mir-4727, hsa-mir-554, hsa-mir-5585, hsa-mir-454, hsa-mir-1909, hsa-mir-4503, hsa-mir-548h-1, hsa-mir-198, hsa-mir-2052, hsa-mir-6759, hsa-mir-1289-2, hsa-mir-6790, hsa-mir-4782, hsa-mir-588, hsa-mir-6794, hsa-mir-346, hsa-mir-1256, hsa-mir-5586, hsa-mir-6502, hsa-mir-3691, hsa-mir-4312, hsa-mir-6774,
hsa-mir-875, hsa-mir-4671, hsa-mir-590, hsa-mir-3909, hsa-mir-6894, hsa-mir-571, hsa-mir-548ao, hsa-mir-7851, hsa-mir-744, hsa-mir-5088, hsa-mir-4715, hsa-mir-3170, hsa-mir-3940, hsa-mir-4781, hsa-mir-3150a, hsa-mir-1294, hsa-mir-4651, hsa-mir-4451, hsa-mir-1182, hsa-mir-6817, hsa-mir-4438, hsa-mir-155, hsa-mir-6717, hsa-mir-3120, hsa-mir-6797,
hsa-mir-943, hsa-mir-324, hsa-mir-3654, hsa-mir-5003, hsa-mir-4654, hsa-mir-939, hsa-mir-6735, hsa-mir-6792, hsa-mir-3158-1, hsa-mir-6791, hsa-mir-3611, hsa-mir-636, hsa-mir-6860, hsa-mir-6726, hsa-mir-4713, hsa-mir-4644, hsa-mir-3162, hsa-mir-4642, hsa-mir-4804, hsa-mir-6815, hsa-mir-1178, hsa-mir-1273f, hsa-let-7d, hsa-mir-30e, hsa-mir-4512,
hsa-mir-558, hsa-mir-449b, hsa-mir-585, hsa-mir-4731, hsa-mir-629, hsa-mir-4482, hsa-mir-6862-1, hsa-mir-1181, hsa-mir-6806, hsa-mir-3684, hsa-mir-1273a, hsa-mir-1203, hsa-mir-4706, hsa-let-7f-1, hsa-mir-4263, hsa-mir-4639, hsa-mir-4730, hsa-mir-711, hsa-mir-6728, hsa-mir-4459, hsa-mir-5095, hsa-mir-6878, hsa-mir-6512, hsa-mir-6803, hsa-mir-7976,
hsa-mir-4440, hsa-mir-4724, hsa-mir-5094, hsa-mir-6851, hsa-mir-4535, hsa-mir-548l, hsa-mir-6132, hsa-mir-663a, hsa-mir-7974, hsa-mir-548as, hsa-mir-653, hsa-mir-5091, hsa-mir-548d-1, hsa-mir-4637
